UQCRH
Homo sapiens, Enrichr library BioPlex 2017

Set type: proteins that physically interact with the named protein or belong to its complex
Resource: http://bioplex.hms.harvard.edu/

Genes (24):
DOCK11, DCTN2, UQCRC2, MT-CYB, ACTR10, PEX19, PROC, ERBB3, UQCRQ, SLC39A4, UQCRB, FUCA2, COX7A2L, CYC1, SERPINB1, DCTN6, ACTR1B, DCTN4, UQCRC1, HDAC10, FAM131B, DCTN3, TUBB, DCTN5
